Congenital generalized lipodystrophy type 1
Homo sapiens, Enrichr library Rare Diseases AutoRIF Gene Lists

Set type: genes associated with a disease
Resource: https://amp.pharm.mssm.edu/geneshot/

Genes (94):
NHLRC1, PTH, SCD, CA1, AGPAT2, ANGPTL3, BCR, POMC, MYC, APOC3, FAS, ADD1, NEUROD1, ALB, MARCO, RETN, INSR, WNT3, ERCC8, VIP, ACOX1, GHRH, GAL, MBP, LPL,
SLC2A4, PPARG, HBA1, SREBF1, REN, LEP, AIF1, SOST, TTPA, AFM, AGPAT1, STAR, SYCP1, CEBPA, PPARGC1A, HAL, PLIN1, PAH, SOX2, IAPP, ADRB3, RXRA, IRS1, STAT3, NEUROG1,
ADIPOQ, PGC, LPIN1, AKT2, AGL, ZMPSTE24, LMNB2, ATG5, UCP1, KLF4, PLIN2, YWHAB, BDNF, ANGPTL4, RECQL5, MIP, CAV1, RBP4, ANGPT2, FBN1, NANOG, WRN, LDLR, TNF, PSMB8,
TG, CAVIN1, GALE, HP, MLXIPL, LPA, CIDEC, BSCL2, LMNA, NPS, CEBPB, NOS2, EPM2A, CASP3, FOS, SRI, REEP1, CAV3, SYCP3
